# Gastric foveolar epithelial cell, Stomach, Gastric adenocarcinoma of fundic-gland type

Organism: Homo sapiens
Source: CellMarker 2.0
Tissue: Stomach
Condition: Gastric adenocarcinoma of fundic-gland type

Marker genes (1):
- MUC5AC (mucin 5AC, oligomeric mucus/gel-forming): experiment (PMID 34268625)

Papers: Gastric epithelial neoplasm of fundic-gland mucosa lineage: proposal for a new classification in association with gastric adenocarcinoma of fundic-gland type. Journal of gastroenterology 2021 (PMID 34268625)
